Factor: NR3C1 (nuclear receptor subfamily 3 group C member 1)
Organism: Homo sapiens
Source: GTRD 20.06 (part 8 of 10)
Method: at least one ChIP-seq meta-cluster of the factor in the promoter, -1000 to +100 bp from the transcription start site

Bound genes, continued:
MIR8064 MIR8073 MIR8074 MIR8083 MIR8087 MIR8089 MIR875 MIR9-1HG MIR9-3HG MIR924 MIR924HG MIR93 MIR933 MIR934 MIR941-1 MIR941-2 MIR941-3 MIR941-4 MIR941-5 MIR942 MIR96 MIR99AHG MIRLET7A1 MIRLET7A1HG MIRLET7A2
MIRLET7F1 MIRLET7G MIRLET7I MIRLET7IHG MIS12 MIS18A MIS18BP1 MISFA MISO1 MISP MISP3 MITD1 MITF MIX23 MKI67 MKKS MKLN1 MKLN1-AS MKNK1 MKNK2 MKRN1 MKRN2 MKRN2OS MKRN3 MKRN4P
MKS1 MKX MLANA MLC1 MLEC MLECP1 MLF1 MLF1-DT MLF2 MLH1 MLH3 MLKL MLLT1 MLLT10 MLLT11 MLLT3 MLLT6 MLPH MLST8 MLX MLXIP MLXIPL MLYCD MMAB MMACHC
MMADHC MMD MME MMEL1 MMGT1 MMP1 MMP10 MMP11 MMP12 MMP13 MMP14 MMP15 MMP16 MMP17 MMP19 MMP2 MMP21 MMP23B MMP24 MMP24OS MMP26 MMP28 MMP3 MMP7 MMP9
MMRN1 MMRN2 MMS19 MMS22L MMUT MN1 MNAT1 MND1 MNMIP1 MNS1 MNT MNX1 MOAP1 MOB1A MOB1B MOB2 MOB3A MOB3B MOB3C MOB4 MOCOS MOCS1 MOCS2 MOCS2-DT MOCS3
MOGAT1 MOGAT2 MOGS MOK MON1A MON1B MON2 MORC2 MORC3 MORC4 MORF4L1 MORF4L2 MORN1 MORN2 MORN3 MORN4 MORN5 MOSMO MOSPD1 MOSPD2 MOSPD3 MOV10 MOV10L1 MOXD1 MPC1
MPC2 MPDU1 MPDU1-AS1 MPDZ MPG MPHOSPH10 MPHOSPH10P1 MPHOSPH6 MPHOSPH8 MPHOSPH9 MPI MPIG6B MPLKIP MPND MPO MPP1 MPP2 MPP3 MPP4 MPP7 MPPE1 MPPED2 MPRIP MPST MPV17
MPV17L MPV17L2 MPV17L2P1 MPZ MPZL1 MPZL2 MPZL3 MR1 MRAP MRAS MRC2 MRE11 MREG MREGP1 MRFAP1 MRFAP1L1 MRFAP1L2 MRGBP MRGPRF MRGPRF-AS1 MRGPRG-AS1 MRGPRX10P MRGPRX13P MRGPRX2 MRI1
MRLN MRM1 MRM2 MRM3 MRNIP MRNIP-DT MRO MROH1 MROH2A MROH2B MROH3P MROH6 MROH7 MROH7-TTC4 MROH8 MROH9 MRPL1 MRPL10 MRPL11 MRPL12 MRPL13 MRPL14 MRPL15 MRPL16 MRPL17
MRPL18 MRPL19 MRPL2 MRPL20 MRPL20-AS1 MRPL21 MRPL22 MRPL24 MRPL27 MRPL28 MRPL3 MRPL30 MRPL32 MRPL33 MRPL34 MRPL35 MRPL35P2 MRPL36 MRPL37 MRPL38 MRPL39 MRPL4 MRPL40 MRPL41 MRPL42
MRPL42P3 MRPL43 MRPL44 MRPL45 MRPL46 MRPL47 MRPL48 MRPL49 MRPL50 MRPL51 MRPL52 MRPL53 MRPL54 MRPL55 MRPL57 MRPL57P3 MRPL58 MRPL9 MRPS10 MRPS10P1 MRPS11 MRPS12 MRPS14 MRPS15 MRPS16
MRPS17 MRPS18A MRPS18B MRPS18C MRPS2 MRPS21 MRPS21P5 MRPS22 MRPS23 MRPS24 MRPS25 MRPS26 MRPS27 MRPS28 MRPS30 MRPS30-DT MRPS31 MRPS31P5 MRPS33 MRPS34 MRPS35 MRPS35P2 MRPS5 MRPS6 MRPS7
MRPS9 MRPS9-AS1 MRRF MRS2 MRTFA MRTFA-AS1 MRTFB MRTO4 MS4A1 MS4A12 MS4A13 MS4A14 MS4A15 MS4A18 MS4A3 MS4A4A MS4A6A MS4A7 MS4A8 MSANTD1 MSANTD2 MSANTD2-AS1 MSANTD3 MSANTD4 MSC
MSC-AS1 MSGN1 MSH2 MSH3 MSH4 MSH5 MSH5-SAPCD1 MSH6 MSI1 MSI2 MSL1 MSL2 MSL3 MSL3P1 MSLN MSLNL MSMB MSMO1 MSMP MSN MSR1 MSRA MSRB1 MSRB2 MSRB3
MSS51 MST1 MST1L MST1R MSTO1 MSX1 MSX2 MT-ATP6 MT-ATP8 MT-CO1 MT-CO2 MT-CYB MT-ND1 MT-ND3 MT-ND4 MT-ND4L MT-ND5 MT-RNR1 MT-RNR2 MT-TA MT-TC MT-TD MT-TF MT-TG MT-TK
MT-TL1 MT-TN MT-TP MT-TQ MT-TR MT-TS1 MT-TV MT-TW MT-TY MT1A MT1E MT1F MT1JP MT1M MT1P3 MT1X MT2A MT3 MTA1 MTA1-DT MTA2 MTA3 MTAP MTARC1 MTARC2
MTATP6P1 MTATP6P26 MTATP6P29 MTATP8P1 MTBP MTCH1 MTCH2 MTCL1 MTCL2 MTCL3 MTCO1P12 MTCO1P20 MTCO1P29 MTCO1P38 MTCO1P4 MTCO2P2 MTCO2P20 MTCO2P34 MTCO2P9 MTCO3P12 MTCO3P2 MTCO3P29 MTCO3P47 MTCP1 MTCYBP11
MTCYBP17 MTCYBP22 MTCYBP39 MTDH MTERF1 MTERF2 MTERF3 MTERF4 MTF1 MTF2 MTFMT MTFP1 MTFR1 MTFR1L MTFR2 MTG1 MTG2 MTHFD1 MTHFD1L MTHFD2 MTHFD2L MTHFR MTHFS MTHFSD MTIF2
MTIF3 MTLN MTM1 MTMR1 MTMR10 MTMR11 MTMR12 MTMR14 MTMR2 MTMR3 MTMR4 MTMR7 MTMR8 MTMR9 MTMR9LP MTNAP1 MTND1P15 MTND1P19 MTND1P24 MTND1P36 MTND1P6 MTND2P27 MTND2P32 MTND3P13 MTND3P17
MTND3P19 MTND3P25 MTND4LP17 MTND4LP24 MTND4LP30 MTND4LP5 MTND4P12 MTND4P18 MTND4P6 MTND4P8 MTND5P11 MTND5P12 MTND5P14 MTND5P19 MTND5P28 MTND5P8 MTND6P11 MTND6P19 MTND6P2 MTND6P4 MTND6P5 MTNR1A MTO1 MTOR MTOR-AS1
MTPAP MTPN MTR MTRES1 MTREX MTRF1 MTRF1L MTRFR MTRR MTSS1 MTSS2 MTTP MTURN MTUS1 MTUS1-DT MTUS2 MTX1 MTX1LP MTX2 MTX3 MUC1 MUC12 MUC12-AS1 MUC13 MUC16
MUC19 MUC20 MUC3A MUC4 MUC5AC MUC5B MUC6 MUL1 MUPP MUS81 MUSTN1 MUTYH MVB12A MVB12B MVD MVK MVP MX1 MX2 MXD1 MXD3 MXD4 MXI1 MXRA7 MXRA8
MYADM MYB MYBBP1A MYBL1 MYBL2 MYBPC1 MYBPC2 MYBPH MYBPHL MYC MYCBP MYCBP2 MYCBP2-AS1 MYCBPAP MYCL MYCL-AS1 MYCN MYCNUT MYD88 MYDGF MYEF2 MYEOV MYG1 MYG1-AS1 MYH10
MYH14 MYH15 MYH16 MYH2 MYH9 MYH9-DT MYL11 MYL12-AS1 MYL12A MYL12B MYL2 MYL3 MYL4 MYL5 MYL6 MYL6B MYL6B-AS1 MYL7 MYL9 MYLIP MYLK MYLK3 MYMK MYMX MYNN
MYO10 MYO15A MYO15B MYO16 MYO18A MYO18B MYO19 MYO1A MYO1B MYO1B-AS1 MYO1C MYO1D MYO1E MYO1F MYO1G MYO1H MYO3A MYO3B MYO3B-AS1 MYO5A MYO5B MYO5BP2 MYO5C MYO6 MYO7A
MYO7B MYO9A MYO9B MYOCD MYOCD-AS1 MYOD1 MYOF MYOG MYOM1 MYOM2 MYOM3 MYORG MYOT MYOZ1 MYOZ2 MYOZ3 MYPN MYPOP MYRF MYRIP MYSM1 MYT1L MYZAP MZB1 MZF1
MZT1 MZT2A MZT2B N4BP1 N4BP2 N4BP2L1 N4BP2L2 N4BP3 NAA10 NAA15 NAA16 NAA20 NAA25 NAA30 NAA35 NAA38 NAA40 NAA50 NAA50P2 NAA60 NAA80 NAAA NAALAD2 NAALADL1 NAALADL2
NAB1 NAB2 NABP1 NABP2 NACA NACA2 NACA4P NACAD NACAP2 NACC1 NACC2 NADK NADK2 NADSYN1 NAE1 NAF1 NAGA NAGK NAGLU NAGPA NAGPA-AS1 NAIF1 NALCN NALCN-AS1 NALF1
NALT1 NAMPT NAMPT-AS1 NANOG NANOGP6 NANOS1 NANOS2 NANOS3 NANP NANS NAP1L1 NAP1L3 NAP1L4 NAP1L5P1 NAPA NAPB NAPEPLD NAPG NAPRT NARF NARF-AS2 NARS1 NARS2 NARS2-AS1 NASP
NAT1 NAT10 NAT14 NAT16 NAT2 NAT9 NATD1 NAV1 NAV2 NAV2-AS3 NAV2-AS4 NAV2-AS5 NAV3 NAXD NAXD-AS1 NAXE NBAS NBDY NBEA NBEAL1 NBEAL2 NBEAP4 NBN NBPF1 NBPF11
NBPF12 NBPF14 NBPF15 NBPF17P NBPF19 NBPF25P NBPF26 NBPF3 NBPF9 NBR1 NBR2 NCALD NCAM1 NCAM1-AS2 NCAM2 NCAPD2 NCAPD2P1 NCAPD3 NCAPG NCAPG2 NCAPH NCAPH2 NCBP1 NCBP2 NCBP2-AS1
NCBP2AS2 NCBP2L NCBP3 NCDN NCEH1 NCF2 NCF4 NCF4-AS1 NCK1 NCK1-DT NCK2 NCKAP1 NCKAP1L NCKAP5 NCKAP5-AS1 NCKAP5-AS2 NCKAP5L NCKIPSD NCLN NCOA1 NCOA2 NCOA3 NCOA4 NCOA5 NCOA6
NCOA7 NCOA7-AS1 NCOR1 NCOR2 NCR3LG1 NCS1 NCSTN NCSTNP1 NDC1 NDC80 NDE1 NDEL1 NDFIP1 NDFIP2 NDFIP2-AS1 NDNF NDOR1 NDP NDRG1 NDRG2 NDRG3 NDRG4 NDST1 NDST2 NDST3
NDST4 NDUFA10 NDUFA11 NDUFA12 NDUFA13 NDUFA2 NDUFA3 NDUFA3P2 NDUFA5 NDUFA5P7 NDUFA6 NDUFA6-DT NDUFA7 NDUFA8 NDUFA9 NDUFAB1 NDUFAF1 NDUFAF2 NDUFAF3 NDUFAF4 NDUFAF5 NDUFAF6 NDUFAF7 NDUFAF8 NDUFB1
NDUFB10 NDUFB11 NDUFB2 NDUFB2-AS1 NDUFB3 NDUFB4 NDUFB5 NDUFB5P1 NDUFB6 NDUFB7 NDUFB8 NDUFB9 NDUFC1 NDUFC2 NDUFC2-KCTD14 NDUFS1 NDUFS2 NDUFS3 NDUFS4 NDUFS5 NDUFS5P1 NDUFS5P2 NDUFS6 NDUFS7 NDUFS8
NDUFV1 NDUFV1-DT NDUFV2 NDUFV2-AS1 NDUFV3 NEAT1 NEB NEBL NECAB2 NECAB3 NECAP1 NECAP2 NECTIN1 NECTIN2 NECTIN2P1 NECTIN3 NECTIN4 NEDD1 NEDD4 NEDD4L NEDD8 NEDD8-MDP1 NEDD9 NEGR1 NEIL1
NEIL2 NEIL3 NEK1 NEK10 NEK11 NEK2 NEK2-DT NEK3 NEK4 NEK4P2 NEK5 NEK6 NEK7 NEK8 NEK9 NELFA NELFB NELFCD NELFE NELL2 NEMF NEMP1 NEMP2 NEMP2-DT NENF
NENFP3 NEO1 NEPRO-AS1 NES NET1 NETO2 NEU1 NEU3 NEU4 NEURL1 NEURL1-AS1 NEURL1B NEURL2 NEURL3 NEURL4 NEUROD2 NEUROD4 NEUROD6 NEUROG3 NEXN NEXN-AS1 NF1 NF2 NFASC NFAT5
NFATC1 NFATC2 NFATC2IP NFATC2IP-AS1 NFATC3 NFATC4 NFE2 NFE2L1 NFE2L1-DT NFE2L2 NFE2L3 NFE4 NFIA NFIA-AS1 NFIA-AS2 NFIB NFIB-AS1 NFIC NFIL3 NFIX NFKB1 NFKB2 NFKBIA NFKBIB NFKBID
NFKBIE NFKBIL1 NFKBIZ NFRKB NFS1 NFU1 NFX1 NFXL1 NFYA NFYB NFYC NGDN NGEF NGF NGF-AS1 NGFR NGFR-AS1 NGLY1 NGRN NHEJ1 NHERF1 NHERF2 NHLH2 NHLRC1 NHLRC2
NHLRC3 NHLRC4 NHP2 NHS NHSL1 NHSL2 NHSL3 NIBAN1 NIBAN2 NIBAN3 NICN1 NICOL1 NID1 NID2 NIF3L1 NIFK NIFK-AS1 NIFKP3 NIM1K NIN NINJ1 NINJ2 NINJ2-AS1 NINL NIP7
NIPA1 NIPA2 NIPAL1 NIPAL2 NIPAL3 NIPAL4 NIPBL NIPSNAP1 NIPSNAP2 NIPSNAP3A NIPSNAP3B NISCH NIT1 NIT2 NKAIN1 NKAIN3 NKAIN4 NKAP NKAPD1 NKAPP1 NKD1 NKD2 NKILA NKIRAS1 NKIRAS2
NKPD1 NKRF NKTR NKX2-1 NKX2-5 NKX3-1 NKX3-2 NKX6-1 NLE1 NLGN1 NLGN1-AS1 NLGN2 NLGN4Y-AS1 NLK NLN NLRC4 NLRC5 NLRP1 NLRP10 NLRP12 NLRP14 NLRP2 NLRP3 NLRP4 NLRP5
NLRP7 NLRX1 NMB NMBR NMD3 NME1 NME1-NME2 NME1P1 NME2 NME3 NME4 NME5 NME6 NME7 NME9 NMI NMNAT1 NMNAT2 NMRAL1 NMRAL2P NMRK1 NMRK2 NMT1 NMT2 NMU
NMUR1 NMUR2 NNMT NNT NOA1 NOAZFP NOB1 NOBOX NOC2L NOC3L NOC4L NOCT NOD1 NOD2 NOG NOL10 NOL11 NOL12 NOL3 NOL4 NOL4L NOL4L-AS1 NOL6 NOL7 NOL8
NOL9 NOLC1 NOM1 NOMO1 NOMO3 NONO NOP10 NOP14 NOP16 NOP2 NOP53 NOP56 NOP58 NOP9 NOPCHAP1 NORAD NOS1 NOS1AP NOS2P4 NOS3 NOSIP NOSTRIN NOTCH1 NOTCH2 NOTCH2NLA
NOTCH4 NOTUM NOVA1 NOVA1-DT NOX4 NOX5 NOXA1 NOXO1 NPAP1 NPAP1P4 NPAS1 NPAS2 NPAS3 NPAS4 NPAT NPB NPC1 NPC2 NPDC1 NPEPPS NPEPPSP1 NPFF NPHP1 NPHP3 NPHP3-ACAD11
NPHP3-AS1 NPHP4 NPHS1 NPHS2 NPIPB2 NPIPB8 NPL NPLOC4 NPM1 NPM1P39 NPM3 NPNT NPPA NPPB NPPC NPR1 NPR2 NPR3 NPRL2 NPRL3 NPS NPSR1 NPSR1-AS1 NPTN NPTX1
NPTX2 NPTXR NPW NPY NPY1R NPY5R NQO1 NQO1-AS1 NQO1-DT NQO2 NQO2-AS1 NR0B1 NR0B2 NR1D1 NR1D2 NR1H2 NR1H3 NR1H4 NR1I2 NR2C1 NR2C2 NR2C2AP NR2E1 NR2E3 NR2F1
NR2F1-AS1 NR2F2 NR2F2-AS1 NR2F6 NR3C1 NR3C2 NR4A1 NR4A1AS NR4A2 NR4A3 NR5A2 NR6A1 NRAD1 NRARP NRAS NRAV NRBF2 NRBP1 NRBP2 NRCAM NRDC NRDE2 NREP NREP-AS1 NRF1
NRG1 NRG2 NRG3 NRG4 NRGN NRIP1 NRIP3 NRIP3-DT NRK NRL NRM NRN1 NRN1L NRP1 NRP2 NRROS NRSN1 NRSN2 NRSN2-AS1 NRXN1 NRXN1-DT NRXN2 NRXN3 NSA2 NSD1
NSD2 NSD3 NSDHL NSFL1C NSG1 NSG2 NSL1 NSMAF NSMCE1 NSMCE1-DT NSMCE2 NSMCE3 NSMCE4A NSMF NSRP1 NSRP1P1 NSUN2 NSUN3 NSUN4 NSUN5 NSUN5P1 NSUN6 NSUN7 NT5C NT5C1A
NT5C2 NT5C3A NT5C3B NT5DC1 NT5DC2 NT5DC3 NT5E NT5M NTAN1 NTAN1P2 NTAN1P3 NTAQ1 NTF3 NTF4 NTHL1 NTM NTM-AS3 NTMT1 NTN1 NTN3 NTN4 NTNG1 NTNG2 NTPCR NTRAS
NTRK1 NTRK2 NTRK3 NTS NUAK1 NUAK2 NUB1 NUBP1 NUBP2 NUBPL NUCB1 NUCB1-AS1 NUCB2 NUCKS1 NUCKS1P1 NUCLEOLIN NUDC NUDCD1 NUDCD2 NUDCD3 NUDT1 NUDT11 NUDT12 NUDT13 NUDT14
NUDT15 NUDT16 NUDT16-DT NUDT16L1 NUDT16L2P NUDT17 NUDT18 NUDT19 NUDT19P4 NUDT19P6 NUDT2 NUDT21 NUDT22 NUDT3 NUDT4 NUDT5 NUDT6 NUDT7 NUDT8 NUDT9 NUF2 NUFIP1 NUFIP2 NUMA1 NUMA1-AS1
NUMBL NUP107 NUP133 NUP153 NUP155 NUP160 NUP188 NUP205 NUP210 NUP210L NUP210P1 NUP214 NUP35 NUP37 NUP42 NUP43 NUP50 NUP50-DT NUP54 NUP58 NUP62 NUP85 NUP88 NUP93 NUP93-DT
NUP98 NUPR1 NUS1 NUSAP1 NUTF2 NUTF2P6 NUTM1 NUTM2A-AS1 NUTM2B-AS1 NVL NWD1 NXF1 NXF4 NXN NXNL2 NXPE1 NXPE3 NXPH1 NXPH3 NXPH4 NXT1 NXT2 NYAP1 NYNRIN OAF
OARD1 OAS1 OAS2 OAS3 OASL OASL2P OAT OAZ1 OAZ2 OAZ3 OBI1 OBI1-AS1 OBP2B OBSCN OBSCN-AS1 OBSL1 OCA2 OCEL1 OCIAD1 OCIAD2 OCLN OCRL ODAD1 ODAD2 ODAD3
ODAD4 ODAM ODAPH ODC1 ODF1 ODF2 ODF2L ODR4 OFD1 OGA OGDH OGDHL OGFOD1 OGFOD2 OGFOD3 OGFR OGFR-AS1 OGFRL1 OGG1 OGN OGT OIP5 OIP5-AS1 OLA1 OLA1P2
OLAH OLFM1 OLFM2 OLFML1 OLFML2A OLFML2B OLFML3 OLIG2 OLMALINC OLR1 OMA1 OMD ONECUT1 ONECUT2 OOEP OOSP1P1 OPA1 OPA3 OPALIN OPHN1 OPLAH OPN3 OPN5 OPRK1 OPRL1
OPRM1 OPTC OPTN OR10A7 OR10AF1P OR10J1 OR10J2P OR10J4 OR10J6P OR10P1 OR10Q1 OR10S1 OR10T2 OR12D3 OR13C2 OR13K1P OR13Z1P OR13Z3P OR14J1 OR1F2P OR1J1 OR1J4 OR1Q1 OR2A14 OR2AH1P
OR2AJ1 OR2AM1P OR2AT2P OR2B8 OR2F1 OR2F2 OR2I1 OR2J3 OR2L13 OR2Q1P OR2R1P OR2T11 OR2W1-AS1 OR4A12P OR4A49P OR4C3 OR4C4P OR4E2 OR4F15 OR4F6 OR4G3P OR4K2 OR4N1P OR51A6P OR51A8P
OR51A9P OR51B4 OR51E2 OR51F2 OR51F4P OR51H1 OR51K1P OR51N1P OR51T1 OR51V1 OR52B6 OR52N2 OR52N3P OR52S1P OR52V1P OR52Z1 OR55B1P OR56B1 OR56B3P OR5A2 OR5AK3P OR5B10P OR5B19P OR5BC1P OR5BR1P
OR5M4P OR5M5P OR5S1P OR5T3 OR6C5P OR6C6 OR6C71P OR6C72P OR6C74 OR6K3 OR7A5 OR7E10P OR7E14P OR7E2P OR7E35P OR7E47P OR8A1 OR8B10P OR8D1 OR8I1P OR8I2 OR8K3 OR8K5 OR8T1P OR8U3
OR8X1P OR9K1P OR9Q1 ORAI1 ORAI2 ORAI3 ORC1 ORC2 ORC3 ORC4 ORC5 ORC6 ORM1 ORMDL1 ORMDL2 ORMDL3 OS9 OSBP OSBP2 OSBPL10 OSBPL10-AS1 OSBPL11 OSBPL1A OSBPL3 OSBPL5
OSBPL6 OSBPL7 OSBPL8 OSBPL9 OSCAR OSCP1 OSER1 OSER1-DT OSGEP OSGEPL1 OSGEPL1-AS1 OSGIN1 OSGIN2 OSMR OSR1 OSR2 OST4 OSTC OSTCP1 OSTF1 OSTM1 OTOA OTOF OTOGL OTOP2
OTOR OTUB1 OTUB2 OTUD1 OTUD3 OTUD4 OTUD5 OTUD6B OTUD6B-AS1 OTUD7A OTUD7B OTULIN OTULIN-DT OTULINL OTX1 OVCA2 OVCH1 OVGP1 OVOL1 OVOL1-AS1 OVOL2 OVOS2P OXA1L OXA1L-DT OXCT1
OXLD1 OXNAD1 OXR1 OXSM OXSR1 OXT OXTR P2RX1 P2RX2 P2RX4 P2RX5 P2RX5-TAX1BP3 P2RX6 P2RX7 P2RY1 P2RY10 P2RY11 P2RY12 P2RY14 P2RY2 P2RY6 P2RY8 P3H1 P3H2 P3H2-AS1
P3H3 P3H4 P4HA1 P4HA2 P4HA3 P4HA3-AS1 P4HB P4HTM PA2G4 PAAF1 PABIR1 PABIR2 PABIR3 PABPC1 PABPC1L PABPC4 PABPC4L PABPC5 PABPC5-AS1 PABPN1 PACC1 PACRG PACRG-AS1 PACRG-AS2 PACRG-AS3
PACRGL PACS1 PACS2 PACSIN1 PACSIN2 PACSIN3 PADI1 PADI2 PADI4 PAEP PAF1 PAFAH1B1 PAFAH1B2 PAFAH1B3 PAFAH2 PAG1 PAGE4P1 PAGR1 PAH PAICS PAICSP2 PAIP1 PAIP1P1 PAIP2 PAIP2B
PAK1 PAK1IP1 PAK2 PAK3 PAK4 PAK5 PALB2 PALD1 PALLD PALM PALM2 PALM2AKAP2 PALM2AKAP2-AS1 PALM3 PALMD PALS1 PALS2 PAM PAM16 PAMR1 PAN2 PAN3 PANDAR PANK1 PANK1-AS1
PANK2 PANK3 PANK3P1 PANK4 PANO1 PANX1 PANX2 PAOX PAPLN PAPOLA PAPOLG PAPPA PAPPA2 PAPSS1 PAPSS2 PAQR3 PAQR4 PAQR5 PAQR5-DT PAQR6 PAQR7 PAQR8 PAQR9 PAQR9-AS1 PARAIL
PARD3 PARD3B PARD6A PARD6B PARD6G PARD6G-AS1 PARG PARGP1 PARK7 PARL PARM1 PARM1-AS1 PARN PARP1 PARP10 PARP11 PARP12 PARP14 PARP15 PARP16 PARP2 PARP3 PARP4 PARP6 PARP8
PARP9 PARPBP PARS2 PART1 PARVA PARVB PARVG PASK PATJ PATL1 PATL1-DT PATL2 PATZ1 PAWR PAWRP1 PAX5 PAX6 PAX8 PAX8-AS1 PAX9 PAXBP1 PAXBP1-AS1 PAXIP1 PAXIP1-DT PBDC1
PBK PBLD PBRM1 PBX1 PBX1-AS1 PBX2 PBX3 PBX4 PBXIP1 PC PCAT2 PCAT7 PCBD1 PCBD2 PCBP1 PCBP1-AS1 PCBP2 PCBP2-OT1 PCBP2P4 PCBP3 PCBP4 PCCA PCCB PCDH1 PCDH10
PCDH10-DT PCDH12 PCDH15 PCDH18 PCDH7 PCDH9 PCDH9-AS2 PCDHA1 PCDHA10 PCDHA12 PCDHA13 PCDHA3 PCDHA4 PCDHA6 PCDHA8 PCDHAC1 PCDHAC2 PCDHB10 PCDHB13 PCDHB14 PCDHB16 PCDHB2 PCDHB6 PCDHB7 PCDHB9
PCDHGA1 PCDHGA10 PCDHGA11 PCDHGA2 PCDHGA3 PCDHGA6 PCDHGA7 PCDHGA8 PCDHGB1 PCDHGB2 PCDHGB7 PCDHGC3 PCDHGC4 PCDHGC5 PCED1A PCED1B PCED1B-AS1 PCED1CP PCF11 PCGF1 PCGF2 PCGF3 PCGF3-AS1 PCGF5 PCGF6
PCID2 PCIF1 PCK2 PCLAF PCLO PCM1 PCMT1 PCMTD1 PCMTD2 PCNA PCNP PCNT PCNX1 PCNX2 PCNX3 PCNX4 PCNX4-DT PCOLCE PCOLCE-AS1 PCOLCE2 PCOTH PCP4L1 PCSK1 PCSK1N PCSK2
PCSK4 PCSK5 PCSK6 PCSK6-AS1 PCSK7 PCSK9 PCTP PCYOX1 PCYOX1L PCYT1A PCYT1B-AS1 PCYT2 PDAP1 PDCD1 PDCD10 PDCD11 PDCD1LG2 PDCD2 PDCD2L PDCD4 PDCD5 PDCD6 PDCD6IP PDCD6IPP2 PDCD7
PDCL PDCL3 PDCL3P6 PDE11A PDE1A PDE1B PDE1C PDE2A PDE2A-AS1 PDE3A PDE3B PDE4A PDE4B PDE4C PDE4D PDE4D-AS1 PDE4DIP PDE4DIPP6 PDE5A PDE6A PDE6B PDE6D PDE6G PDE7A PDE7B
PDE7B-AS1 PDE8A PDE8B PDE9A PDF PDGFA PDGFA-DT PDGFB PDGFC PDGFD PDGFRA PDGFRB PDGFRL PDHA1 PDHA1P1 PDHB PDHX PDIA3 PDIA4 PDIA5 PDIA6 PDIK1L PDK1 PDK2 PDK3
PDK4 PDLIM1 PDLIM1P4 PDLIM2 PDLIM3 PDLIM4 PDLIM5 PDLIM7 PDP1 PDP2 PDPK1 PDPN PDPR PDPR2P PDRG1 PDS5A PDS5B PDSS1 PDSS2 PDXDC1 PDXDC2P PDXDC2P-NPIPB14P PDXK PDXP PDXP-DT
PDYN-AS1 PDZD11 PDZD2 PDZD4 PDZD7 PDZD8 PDZD9 PDZK1 PDZK1IP1 PDZPH1P PDZRN3 PDZRN3-AS1 PDZRN4 PEA15 PEAK1 PEAK3 PEAR1 PEBP1 PEBP4 PECAM1 PECR PEDS1 PEDS1-UBE2V1 PEF1 PEG10
PELATON PELI1 PELI2 PELI3 PELO PELO-AS1 PELP1 PELP1-DT PEMT PENK-AS1 PEPD PER1 PER2 PER3 PERM1 PERP PES1 PET100 PET117 PEX1 PEX10 PEX11A PEX11B PEX11G PEX12
PEX13 PEX14 PEX16 PEX19 PEX2 PEX26 PEX3 PEX39 PEX5 PEX5L PEX6 PEX7 PF4 PFAS PFDN1 PFDN1P2 PFDN2 PFDN4 PFDN4P1 PFDN5 PFDN6 PFKFB1 PFKFB2 PFKFB3 PFKFB3-AS1
PFKFB4 PFKL PFKM PFKP PFN1 PFN2 PFN4 PGAM1 PGAM1P5 PGAM2 PGAM5 PGAP1 PGAP2 PGAP3 PGAP4 PGAP6 PGBD1 PGBD2 PGBD3P2 PGBD4 PGBD5 PGC PGCKA1 PGD PGF
PGGHG PGGT1B PGK1 PGLS PGLS-DT PGLYRP2 PGLYRP3 PGM1 PGM2 PGM2L1 PGM3 PGM5 PGM5P2 PGM5P3-AS1 PGP PGPEP1 PGPEP1L PGR PGRMC1 PGRMC2 PGS1 PHACTR1 PHACTR2 PHACTR3 PHACTR4
PHAF1 PHAX PHB1 PHB2 PHC1 PHC2 PHC3 PHETA1 PHETA2 PHEX PHEX-AS1 PHF1 PHF10 PHF11 PHF12 PHF13 PHF14 PHF19 PHF2 PHF20 PHF20L1 PHF21A PHF21B PHF23 PHF24
PHF3 PHF5A PHF6 PHF7 PHF8 PHGDH PHGR1 PHIP PHKA1 PHKA2 PHKB PHKG1 PHKG2 PHLDA1 PHLDA1-AS1 PHLDA2 PHLDA3 PHLDB1 PHLDB2 PHLDB3 PHLPP1 PHLPP2 PHOSPHO1 PHOSPHO2 PHOX2A
PHPT1 PHRF1 PHTF1 PHTF2 PHYH PHYHD1 PHYHIP PHYHIPL PHYKPL PI16 PI3 PI4K2A PI4K2B PI4KA PI4KB PIANP PIAS1 PIAS2 PIAS3 PIAS4 PIBF1 PICALM PICART1 PICK1 PID1
PIDD1 PIERCE1 PIERCE2 PIEZO1 PIEZO2 PIF1 PIGA PIGB PIGBOS1 PIGC PIGF PIGG PIGH PIGK PIGL PIGM PIGN PIGO PIGO-AS1 PIGP PIGQ PIGR PIGS PIGT PIGU
PIGV PIGW PIGX PIGZ PIH1D1 PIH1D2 PIK3AP1 PIK3C2A PIK3C2B PIK3C2G PIK3C3 PIK3CA PIK3CA-DT PIK3CB PIK3CD PIK3CD-AS1 PIK3CD-AS2 PIK3CDP1 PIK3CG PIK3IP1 PIK3R1 PIK3R2 PIK3R3 PIK3R4 PIK3R5
PIK3R5-DT PIKFYVE PILRA PILRB PIM1 PIM2 PIM3 PIMREG PIN1 PIN1-DT PIN4 PINK1 PINLYP PINX1 PIP PIP4K2A PIP4K2B PIP4K2C PIP4P1 PIP4P2 PIP5K1A PIP5K1B PIP5K1C PIP5KL1 PIPOX
PIR PIRAT1 PISD PITHD1 PITPNA PITPNA-AS1 PITPNB PITPNC1 PITPNM1 PITPNM2 PITPNM2-AS1 PITPNM3 PITRM1 PITX1 PITX1-AS1 PITX2 PITX3 PIWIL2 PIWIL4 PIWIL4-AS1 PJA1 PJA2 PJVK PKD1 PKD1-AS1
PKD1L1 PKD1L2 PKD1L3 PKD1P6 PKD2 PKD2L2 PKDCC PKDREJ PKHD1L1 PKIA PKIA-AS1 PKIB PKIG PKM PKMP3 PKMYT1 PKN1 PKN2 PKN2-AS1 PKN3 PKNOX1 PKNOX2 PKNOX2-DT PKP1 PKP2
PKP3 PKP4 PKP4-AS1 PLA2G12A PLA2G12B PLA2G15 PLA2G2A PLA2G3 PLA2G4A PLA2G4B PLA2G4C PLA2G4D PLA2G4E PLA2G4E-AS1 PLA2G5 PLA2G6 PLA2G7 PLA2R1 PLAA PLAAT1 PLAAT2 PLAAT3 PLAAT4 PLAAT5 PLAC1
PLAC8 PLAC9 PLAC9P1 PLAG1 PLAGL1 PLAGL2 PLAT PLAU PLAUR PLB1 PLBD1 PLBD1-AS1 PLBD2 PLCB2 PLCB3 PLCB4 PLCD1 PLCD3 PLCD4 PLCE1 PLCE1-AS1 PLCE1-AS2 PLCG1 PLCG1-AS1 PLCH1
PLCL1 PLCL2 PLCXD1 PLCXD2 PLCZ1 PLD1 PLD2 PLD3 PLD4 PLD5 PLD6 PLEC PLEK PLEK2 PLEKHA1 PLEKHA2 PLEKHA3 PLEKHA4 PLEKHA5 PLEKHA6 PLEKHA7 PLEKHA8 PLEKHA8P1 PLEKHB1 PLEKHB2
PLEKHB2P1 PLEKHD1 PLEKHF1 PLEKHF2 PLEKHG1 PLEKHG2 PLEKHG3 PLEKHG4 PLEKHG4B PLEKHG5 PLEKHG6 PLEKHG7 PLEKHH1 PLEKHH2 PLEKHH3 PLEKHJ1 PLEKHM1 PLEKHM1P1 PLEKHM2 PLEKHM3 PLEKHN1 PLEKHO1 PLEKHO2 PLEKHS1 PLGRKT
PLIN1 PLIN2 PLIN3 PLIN5 PLK1 PLK2 PLK3 PLK4 PLK5 PLLP PLOD1 PLOD2 PLOD3 PLP2 PLPBP PLPP1 PLPP3 PLPP4 PLPP5 PLPP6 PLPP7 PLPPR1 PLPPR2 PLPPR3 PLRG1
PLS1 PLS3 PLS3-AS1 PLSCR1 PLSCR2 PLSCR3 PLSCR4 PLTP PLXDC1 PLXDC2 PLXNA1 PLXNA2 PLXNA3 PLXNA4 PLXNB1 PLXNB2 PLXNB3 PLXNC1 PLXNC1-AS1 PLXND1 PM20D1 PM20D2 PMAIP1 PMCH PMEL
PMEPA1 PMF1 PMF1-BGLAP PML PMM1 PMP22 PMPCA PMPCB PMS1 PMS2 PMS2CL PMS2P3 PMS2P4 PMVK PNCK PNISR PNKD PNKP PNLIPRP1 PNLIPRP2 PNLIPRP3 PNMA1 PNMA2 PNMA8A PNMT
PNN PNO1 PNOC PNP PNPLA1 PNPLA2 PNPLA3 PNPLA4 PNPLA5 PNPLA6 PNPLA7 PNPLA8 PNPO PNPT1 PNRC1 PNRC1-DT PNRC2 POC1A POC1B-GALNT4 POC5 PODN PODNL1 PODXL PODXL2 POF1B
POFUT1 POFUT2 POFUT3 POFUT4 POGK POGLUT1 POGLUT2 POGLUT3 POGZ POLA1 POLA2 POLB POLD1 POLD2 POLD3 POLD4 POLDIP2 POLDIP3 POLE POLE2 POLE3 POLE4 POLE4P1 POLG POLG-DT
POLG2 POLH POLI POLK POLL POLM POLN POLQ POLR1A POLR1B POLR1C POLR1E POLR1F POLR1G POLR1H POLR1HASP POLR2B POLR2C POLR2D POLR2DP2 POLR2E POLR2F POLR2F-AS1 POLR2G POLR2H
POLR2I POLR2J POLR2J2 POLR2J2-UPK3BL1 POLR2J3-UPK3BL2 POLR2J4 POLR2K POLR2L POLR2LP1 POLR2M POLR3A POLR3B POLR3C POLR3D POLR3E POLR3F POLR3G POLR3GL POLR3H POLR3K POLRMT POLRMTP1 POM121 POM121C POM121L2
POMGNT1 POMGNT2 POMK POMP POMT1 POMT2 POMZP3 PON1 PON2 PON3 POP1 POP4 POP5 POP7 POPDC1 POPDC1-AS1 POPDC2 POPDC3 POR PORCN PORCN-DT POSTN POT1 POTEF POU2AF1
POU2AF2 POU2AF3 POU2F1 POU2F2 POU2F3 POU2F3-AS1 POU3F1 POU3F2 POU5F1B POU5F1P4 POU6F1 POU6F2 PPA1 PPA2 PPAN PPAN-P2RY11 PPARA PPARD PPARG PPARGC1A PPARGC1B PPAT PPBPP1 PPBPP2 PPCDC
PPCS PPDPF PPDPFL PPEF1 PPEF2 PPFIA1 PPFIA2 PPFIA2-AS2 PPFIA3 PPFIA4 PPFIBP1 PPFIBP2 PPHLN1 PPIA PPIAP17 PPIAP37 PPIAP50 PPIAP51 PPIAP52 PPIAP63 PPIAP76 PPIAP93 PPIB PPIC PPID
PPIE PPIEL PPIF PPIG PPIH PPIL1 PPIL2 PPIL3 PPIL4 PPIL6 PPIP5K2 PPL PPM1A PPM1B PPM1D PPM1E PPM1F PPM1G PPM1H PPM1J PPM1K PPM1K-DT PPM1L PPM1M PPM1N
PPME1 PPOX PPP1CA PPP1CB PPP1CC PPP1R10 PPP1R11 PPP1R12A PPP1R12A-AS1 PPP1R12B PPP1R12C PPP1R13B PPP1R13B-DT PPP1R13L PPP1R14A PPP1R14B PPP1R14B-AS1 PPP1R14C PPP1R15A PPP1R15B PPP1R16A PPP1R16B PPP1R17 PPP1R18 PPP1R1A
PPP1R1B PPP1R1C PPP1R2 PPP1R21 PPP1R26 PPP1R26-AS1 PPP1R35 PPP1R35-AS1 PPP1R36 PPP1R37 PPP1R3A PPP1R3B PPP1R3C PPP1R3D PPP1R3E PPP1R3F PPP1R3G PPP1R42 PPP1R7 PPP1R8 PPP1R9A PPP1R9B PPP2CA PPP2CB PPP2R1A
PPP2R1B PPP2R2A PPP2R2B PPP2R2C PPP2R2D PPP2R3A PPP2R3B PPP2R3C PPP2R5A PPP2R5B PPP2R5C PPP2R5CP PPP2R5D PPP2R5E PPP3CA PPP3CA-DT PPP3CB PPP3CB-AS1 PPP3CC PPP3R1 PPP4C PPP4R1 PPP4R2 PPP4R2P2 PPP4R3A
PPP4R3B PPP4R3B-DT PPP4R4 PPP5C PPP5D1P PPP6C PPP6R1 PPP6R2 PPP6R3 PPRC1 PPT1 PPT2 PPT2-EGFL8 PPTC7 PPWD1 PPY PQBP1 PRAC1 PRAC2 PRADC1 PRAF2 PRAG1 PRAME PRAME-AS PRANCR
PRB2 PRC1 PRCC PRCD PRCP PRDM1 PRDM10 PRDM10-DT PRDM11 PRDM15 PRDM16 PRDM2 PRDM4 PRDM5 PRDM6 PRDM6-AS1 PRDM7 PRDM8 PRDM9 PRDX1 PRDX2 PRDX3 PRDX3P3 PRDX4 PRDX5
PRDX6 PREB PRECSIT PRELID1 PRELID2 PRELID3A PRELID3B PRELID3BP11 PRELID3BP5 PRELP PREP PREPL PREX1 PREX2 PRG2 PRG4 PRH1 PRH1-PRR4 PRH2 PRICKLE1 PRICKLE2 PRICKLE2-AS3 PRICKLE3 PRIM1 PRIM2
PRIMA1 PRIMPOL PRKAA1 PRKAA2 PRKAB1 PRKAB1-AS1 PRKAB2 PRKACA PRKACB PRKAG1 PRKAG2 PRKAG2-AS2 PRKAG3 PRKAR1A PRKAR1B PRKAR1B-AS2 PRKAR2A PRKAR2A-AS1 PRKAR2B PRKCA PRKCD PRKCE PRKCG PRKCH PRKCH-AS1
PRKCH-AS2 PRKCI PRKCQ PRKCQ-AS1 PRKCSH PRKCZ PRKCZ-DT PRKD1 PRKD2 PRKD3 PRKD3-DT PRKDC PRKG1 PRKG1-AS1 PRKG2 PRKG2-AS1 PRKN PRKRA PRKRIP1 PRKX PRKY PRLR PRM1 PRM2 PRM3
PRMT1 PRMT2 PRMT2IP PRMT3 PRMT5 PRMT5-DT PRMT6 PRMT7 PRMT8 PRMT9 PRND PRNP PRNT PRO1804 PROC PROCA1 PROCR PRODHLP PROK1 PROKR1 PROM2 PROP1 PRORP PRORSD1P PROS1
PROSER1 PROSER2 PROSER2-AS1 PROSER3 PROX1 PROX1-AS1 PROZ PRP4K PRPF18 PRPF19 PRPF3 PRPF31 PRPF38A PRPF38B PRPF39 PRPF39-DT PRPF4 PRPF40A PRPF40B PRPF6 PRPF8 PRPH PRPS1 PRPS2 PRPSAP1
PRPSAP2 PRR11 PRR12 PRR13 PRR14 PRR14L PRR15 PRR15L PRR16 PRR18 PRR19 PRR25 PRR29 PRR3 PRR36 PRR4 PRR5 PRR5-ARHGAP8 PRR5L PRR7 PRRC1 PRRC2A PRRC2B PRRC2C PRRG1
PRRG2 PRRG3 PRRG4 PRRT1 PRRT1B PRRT2 PRRT3 PRRT3-AS1 PRRT4 PRRX1 PRRX2 PRRX2-AS1 PRSS1 PRSS12 PRSS16 PRSS2 PRSS21 PRSS22 PRSS23 PRSS27 PRSS3 PRSS35 PRSS3P3 PRSS47P PRSS48
PRSS51 PRSS8 PRTFDC1 PRTG PRTN3 PRUNE1 PRUNE2 PRXL2A PRXL2AP1 PRXL2B PRXL2C PSAP PSAPL1 PSAT1 PSCA PSD PSD2-AS1 PSD3 PSD3-AS1 PSD4 PSEN1 PSEN2 PSENEN PSG4 PSG5
PSG8-AS1 PSIP1 PSKH1 PSKH2 PSMA1 PSMA2 PSMA2P3 PSMA3 PSMA3-AS1 PSMA4 PSMA5 PSMA6 PSMA7 PSMB1 PSMB10 PSMB2 PSMB3 PSMB4 PSMB5 PSMB6 PSMB7 PSMB8 PSMB8-AS1 PSMB9 PSMC1
PSMC1P1 PSMC2 PSMC3 PSMC3IP PSMC4 PSMC5 PSMC6 PSMD1 PSMD10 PSMD11 PSMD12 PSMD12P1 PSMD13 PSMD14 PSMD14-DT PSMD2 PSMD3 PSMD4 PSMD5 PSMD6 PSMD6-AS1 PSMD7 PSMD7-DT PSMD8 PSMD9
PSME1 PSME2 PSME2P3 PSME2P5 PSME3 PSME3IP1 PSME4 PSMF1 PSMG1 PSMG2 PSMG3 PSMG3-AS1 PSMG4 PSORS1C1 PSORS1C2 PSPC1 PSPH PSRC1 PSTK PSTPIP1 PSTPIP2 PTAFR PTAR1 PTBP1 PTBP2
PTBP3 PTCD1 PTCD2 PTCD3 PTCH1 PTCH2 PTCRA PTCSC2 PTDSS1 PTDSS2 PTEN PTENP1 PTER PTGDS PTGER1 PTGER2 PTGER3 PTGER4 PTGES PTGES2 PTGES2-DT PTGES3 PTGES3L PTGES3L-AARSD1 PTGES3P5
PTGFR PTGFRN PTGIR PTGIS PTGR1 PTGR2 PTGR3 PTGS1 PTGS2 PTH PTH1R PTH2 PTH2R PTHLH PTK2 PTK2B PTK6 PTK7 PTMA PTMS PTN PTOV1 PTOV1-AS1 PTP4A1 PTP4A2
PTP4A3 PTPA PTPDC1 PTPMT1 PTPN1 PTPN11 PTPN12 PTPN13 PTPN14 PTPN18 PTPN2 PTPN21 PTPN22 PTPN23 PTPN23-DT PTPN3 PTPN4 PTPN6 PTPN7 PTPN9 PTPRA PTPRB PTPRC PTPRC-AS1 PTPRD
PTPRD-DT PTPRE PTPRF PTPRG PTPRG-AS1 PTPRH PTPRJ PTPRK PTPRM PTPRN PTPRN2 PTPRO PTPRQ PTPRR PTPRS PTPRU PTPRZ1 PTRH1 PTRH2 PTRHD1 PTS PTTG1 PTTG1IP PTX3 PUDP
PUDPP3 PUF60 PUM1 PUM2 PUM3 PURA PURB PURG PURPL PUS1 PUS10 PUS3 PUS7 PUS7L PUSL1 PVR PVRIG PVT1 PWP1 PWP2 PWWP2A PWWP2B PWWP3A PXDC1 PXDN
PXK PXMP2 PXMP4 PXN PXN-AS1 PXT1 PXYLP1 PYCARD PYCARD-AS1 PYCR1 PYCR2 PYCR3 PYDC2 PYGB PYGL PYGM PYGO1 PYGO2 PYM1 PYROXD1 PYROXD2 PYURF PYY2 PZP QARS1
QDPR QKI QNG1 QPCT QPCTL QPRT QRFP QRICH1 QRICH2 QRSL1 QRSL1P2 QSER1 QSOX1 QSOX2 QTGAL QTMAN QTMAN-AS1 QTRT1 QTRT2 R3HCC1 R3HCC1L R3HDM1 R3HDM2 R3HDM2-DT R3HDM4
R3HDML-AS1 RAB10 RAB11A RAB11B RAB11B-AS1 RAB11FIP1 RAB11FIP2 RAB11FIP3 RAB11FIP4 RAB11FIP5 RAB12 RAB13 RAB14 RAB15 RAB17 RAB17-DT RAB18 RAB19 RAB1A RAB1B RAB20 RAB21 RAB22A RAB23 RAB24
RAB25 RAB26 RAB27A RAB27B RAB28 RAB29 RAB2A RAB2B RAB30 RAB30-DT RAB31 RAB32 RAB33A RAB33B RAB33B-AS1 RAB34 RAB35 RAB35-AS1 RAB36 RAB37 RAB38 RAB39A RAB39B RAB3A RAB3B
RAB3C RAB3D RAB3GAP1 RAB3GAP2 RAB3IL1 RAB3IP RAB3IP-DT RAB40A RAB40B RAB40C RAB43 RAB4A RAB4A-AS1 RAB4B RAB5A RAB5B RAB5C RAB5IF RAB6A RAB6B RAB6C RAB6C-AS1 RAB7A RAB7B RAB8A
RAB8B RAB9A RABAC1 RABEP1 RABEP2 RABEPK RABGAP1 RABGAP1L RABGAP1L-AS1 RABGAP1L-DT RABGEF1 RABGEF1P1 RABGEF1P2 RABGGTA RABGGTB RABIF RABL2A RABL2B RABL3 RABL6 RAC1 RAC1P7 RAC2 RAC3 RACGAP1
RACK1 RAD1 RAD17 RAD18 RAD21 RAD21-AS1 RAD21L1 RAD23A RAD23B RAD23BP1 RAD50 RAD51 RAD51-AS1 RAD51AP1 RAD51AP2 RAD51B RAD51C RAD51D RAD52 RAD54B RAD54L RAD9A RAD9B RADIL RADX
RAE1 RAET1E RAET1E-AS1 RAET1G RAET1K RAET1L RAF1 RAG1 RAG2 RAI1 RAI14 RAI2 RALA RALB RALBP1 RALGAPA1 RALGAPA2 RALGAPB RALGDS RALGPS1 RALGPS2 RALY RALYL RAMAC RAMP1
RAMP2 RAMP2-AS1 RAN RANBP1 RANBP10 RANBP17 RANBP2 RANBP3 RANBP3-DT RANBP3L RANBP6 RANBP9 RANGAP1 RANGRF RAP1A RAP1B RAP1GAP RAP1GAP2 RAP1GAP2-AS1 RAP1GDS1 RAP2A RAP2B RAP2C RAP2C-AS1 RAP2CP1
RAPGEF1 RAPGEF2 RAPGEF3 RAPGEF4 RAPGEF4-AS1 RAPGEF5 RAPGEF6 RAPGEFL1 RAPH1 RARA RARA-AS1 RARB RARG RARRES1 RARRES2 RARRES2P6 RARS1 RARS2 RASA1 RASA2 RASA2-IT1 RASA3 RASA4 RASA4B RASAL1
RASAL2 RASAL2-AS1 RASD1 RASD2 RASEF RASGEF1A RASGEF1B RASGEF1C RASGRF1 RASGRF2 RASGRP1 RASGRP2 RASGRP3 RASIP1 RASL10A RASL10B RASL11A RASL11B RASL12 RASSF1 RASSF1-AS1 RASSF10 RASSF2 RASSF3 RASSF3-AS1
RASSF4 RASSF5 RASSF6 RASSF7 RASSF8 RASSF8-AS1 RASSF9 RAVER1 RAVER2 RAX2 RB1 RB1-DT RB1CC1 RBAK RBAK-RBAKDN RBBP4 RBBP4P2 RBBP4P4 RBBP5 RBBP6 RBBP7 RBBP8 RBBP8NL RBBP8P2 RBBP9
RBCK1 RBFA RBFOX2 RBFOX3 RBIS RBKS RBL1 RBL2 RBM10 RBM11P1 RBM12 RBM12B RBM12B-AS1 RBM12B-DT RBM14 RBM14-RBM4 RBM15 RBM15-AS1 RBM15B RBM17 RBM18 RBM19 RBM20 RBM22 RBM23
RBM24 RBM25 RBM26 RBM26-AS1 RBM27 RBM27-POU4F3 RBM28 RBM3 RBM33 RBM33-DT RBM34 RBM38 RBM39 RBM39P1 RBM4 RBM41 RBM42 RBM43 RBM44 RBM45 RBM47 RBM48 RBM4B RBM5 RBM6
RBM7 RBM8A RBMS1 RBMS2 RBMS3 RBMS3-AS2 RBMS3-AS3 RBMX RBMX2 RBMX2P1 RBMXL1 RBP1 RBP2 RBP4 RBP5 RBPJ RBPJL RBPMS RBPMS-AS1 RBPMS2 RBSN RBX1 RC3H1 RC3H1-DT RC3H2
RCAN1 RCAN2 RCAN2-DT RCAN3 RCBTB1 RCBTB2 RCC1 RCC1L RCC2 RCC2-AS1 RCC2P4 RCCD1 RCE1 RCHY1 RCL1 RCN1 RCN2 RCN3 RCOR1 RCOR2 RCOR3 RCSD1 RDH10 RDH10-AS1 RDH11
RDH12 RDH13 RDH14 RDH5 RDH8 RDM1 RDM1P5 RDUR RDX RDXP1 REC8 RECK RECQL RECQL4 RECQL5 REELD1 REEP1 REEP2 REEP3 REEP4 REEP5 REEP6 REG1A REG4 REL
REL-DT RELA RELB RELCH RELL1 RELL2 RELN RELT REM1 REM2 REN REP15 REPIN1 REPIN1-AS1 REPS1 RER1 RERE RERG RERG-AS1 RERGL RESF1 REST RETNLB RETREG1 RETREG1-AS1
RETREG2 RETREG3 RETSAT REV1 REV3L REX1BD REXO1 REXO2 REXO4 REXO5 RF02164 RFC1 RFC2 RFC3 RFC4 RFC5 RFESD RFFL RFK RFKP2 RFKP6 RFNG RFPL2 RFPL4AP1 RFT1
RFTN1 RFTN2 RFWD3 RFX1 RFX2 RFX2-AS1 RFX3 RFX4 RFX5 RFX5-AS1 RFX7 RFX8 RFXANK RFXAP RGCC RGL1 RGL2 RGL3 RGL4 RGMA RGMB RGMB-AS1 RGP1 RGPD8 RGS1
RGS10 RGS11 RGS12 RGS14 RGS16 RGS17 RGS18 RGS19 RGS2 RGS20 RGS22 RGS3 RGS4 RGS5 RGS5-AS1 RGS6 RGS7 RGS9 RGS9BP RGSL1 RHAG RHBDD1 RHBDD2 RHBDD3 RHBDF1
RHBDF2 RHBDL1 RHBDL2 RHBDL3 RHBG RHCE RHCG RHEB RHEBL1 RHEX RHNO1 RHOA RHOB RHOBTB1 RHOBTB2 RHOBTB2-AS1 RHOBTB3 RHOC RHOD RHOF RHOG RHOH RHOJ RHOQ RHOQ-AS1
RHOT1 RHOT2 RHOU RHOV RHOXF1-AS1 RHOXF1P1 RHOXF1P2 RHPN1 RHPN1-AS1 RHPN2 RIBC1 RIBC2 RIC1 RIC3 RIC8A RIC8B RICTOR RIDA RIDAP1 RIF1 RIGI RIIAD1 RILP RILPL1 RILPL2
